Phenotype: Frontal open bite
Species: Homo sapiens
Database: Human Phenotype Ontology gene annotations
Identifier: HP:0200094
Parent terms: is a Open bite

Genes with this phenotype in their diseases (1):
- ADAMTS2 (ADAM metallopeptidase with thrombospondin type 1 motif 2): Ehlers-Danlos syndrome, dermatosparaxis type (OMIM:225410)
